ZNF730 (zinc finger protein 730)
Homo sapiens, ChEA3 tissue library, ovary

Content: genes co-expressed with the factor in samples of this tissue

Co-expressed genes (300):
ZNF681, ZNF98, ZNF729, SNX6P1, ZNF43, H1-2, ZNF726, H3C2, ZNF254, ZNF93, VN1R85P, BNIP3P8, H2BC4, CTD-2666L21.1, ZNF627, H2BC13, ZNF91, HNRNPLL, CAND1, SPAST, ZNF680P1, RP11-255H23.5, ZNF606, ZNF322, ZNF100,
XPO1, ZNF879, RP11-255H23.2, BNIP3P26, H2BC5, ZNF528, NCKAP1, ZNF99, SP3, SPIN1, H1-3, ZNF451, ZNF680, ZNF107, H2AC4, ALG10B, TIA1, BNIP3P24, VN1R84P, ZNF441, ZNF709, ZNF738, RBBP9, H1-4, ZNF140,
DNM1L, ZNF268, ZNF564, ZNF148, SLC30A6, VN1R87P, SLC35A5, H1-6, H3C3, H3C1, PLCG2, MOB1A, FEM1B, ZBTB44, H2BC11, ZNF260, ZNF257, ZNF626, WWTR1, BNIP3P10, ZNF678, ZNF24, H2AC14, H2AC13, TRUB1,
H2AC8, ZNF440, PRKRA, H2BC17, ZNF569, ZNF649, H2BC8, SF3B1, BNIP3P38, ZNF443, ZNF543, FANCB, ZNF85, THUMPD1, SEPTIN2, HAPSTR1, ARL5B, XRCC5, ZNF253, CTC-352P4.1, H4C4, RO60, PTAR1, ZNF737, PCNP,
ZNF816, H2AC7, MAP9, ZNF354C, ZNF849P, DCLRE1A, PYURF, CGGBP1, RP11-313J2.1, ZNF682, H2BC21, ZNF493, H2BC14, SKP2, H2BC12, PPEF2, NARS2, OR13Z2P, CLTC, CIBAR1, CBX5, ZNF700, DSG2, ADD3, CFAP97,
NRSN1, RESF1, CREB1, H2AC20, BNIP3P40, NAB1, PPM1A, PCYOX1, APPL1, OR52Q1P, G2E3, PHIP, UHMK1, GABPA, ZNF770, OSBPL8, TM9SF2, ZIK1, H2BC3, RP11-1217F2.22, CEP97, OSGEPL1, CPNE3, MAN1A2, NDUFS1,
CTD-2245F17.3, ZNF529, RPRD1A, ZNF561, ZNF845, MEX3C, MIB1, KDM6A, H2BC26, H4C11, THNSL1, METTL9, SLC44A1, ZNF426, SUV39H2, PUS7, ZNF266, DCUN1D1, MGA, NDC1, ZNF846, AF196972.3, COP1, RP11-554D15.2, RLF,
ZNF559, ZNF701, ZNF582, ZNF542P, RP11-235D19.4, AGFG1, KANSL1L, CEP78, GINS1, FASTKD1, RP11-420K14.1, DNAJC10, UBE3A, ERBB2, SIKE1, ZFX, ZNF124, ZNF525, GALNT1, MAP3K2, STK38L, CTD-2561J22.2, RPS7, ZYG11B, IFT70B,
SCYL2, CTD-2561J22.3, ATL2, ZNF699, TRAPPC8, OR13Z3P, KIAA1143, HAUS1, CTC-559E9.13, H2BC7, AGPS, SRP9, NUP133, KLHL23, DHRS2, RP11-487E1.2, N4BP2, NUP155, H2AC19, SYT16, RHOT1, ZNF136, PLLP, MRS2, CEP20,
RP11-420K14.2, RP11-570J4.1, RMND5A, RP11-1021O19.2, DUXAP9, FUT8, ZDHHC20, ZNF800, GMCL1, ANKIB1, CCSAP, ELMOD2, HSPA14, BMPR1A, MFF, SACK1A, H4C3, EIF1AX, ZNF410, FAM204A, CUL5, CTNNB1, ZNF92P2, PAWR, ALDH18A1,
ZNF121, ZBTB41, ADNP2, ZNF84, RPL17, CTD-3018O17.6, IFT52, FRS2, AP1S2, NUP43, ZNF562, RP11-1365D11.1, MCMBP, ELAC1, FOXN2, KLHL24, SINHCAF, SERP1, MYNN, PTK7, DNA2, PPP4R2, ZNF137P, TRMT1L, ZNF33A,
RANBP17, CTC-325H20.7, ZMYM2, CEP44, PPP4R3B, RAB22A, H3C8, LRPPRC, H2AC12, BNIP3P17, BBS10, RPS15A, PDIK1L, SMAD2, ZNF37A, PREPL, ZNF208, CAPN7, ARL5A, TMED7, LRRC58, RPL18A, ATG5, TAOK1, MBOAT2
